integral component of plasma membrane
Homo sapiens, Harmonizome dataset GO Cellular Component Annotations 2015

The component of the plasma membrane consisting of gene products and protein complexes that have some part that penetrates at least one leaflet of the membrane bilayer. This component includes gene products that are buried in the bilayer with no exposure outside the bilayer. (Gene Ontology, GO_0005887)

Link: http://amigo.geneontology.org/amigo/term/GO:0005887
Set type: cellular component

Genes (1211):
ABCA1, ABCA12, ABCA13, ABCA4, ABCA7, ABCB11, ABCB4, ABCB5, ABCC1, ABCC11, ABCC2, ABCC3, ABCC5, ABCG1, ACKR2, ACKR4, ACVR1, ACVR1B, ACVR2A, ACVR2B, ACVRL1, ADAM17, ADAM2, ADAM23, ADAM29,
ADAM8, ADCY3, ADCY9, ADCYAP1R1, ADGRB1, ADGRE1, ADGRE5, ADGRG1, ADGRG2, ADORA1, ADORA2A, ADORA2B, ADORA3, ADRA1A, ADRA1B, ADRA1D, ADRA2A, ADRA2B, ADRA2C, ADRB1, ADRB2, ADRB3, ADRM1, AGER, AGTR1,
AGTR2, ALK, AMHR2, ANK2, ANKH, ANPEP, APCDD1, APH1A, APLNR, APOM, APP, AQP1, AQP10, AQP2, AQP3, AQP4, AQP5, AQP6, AQP7, AQP8, AQP9, ART1, ART3, ASGR1, ASIC1,
ASIC2, ASIC3, ASIC4, ATP1A4, ATP1B4, ATP2A2, ATP2B1, ATP2B4, ATP4A, ATP6V1A, ATP7B, ATP8B1, ATRN, AVPR1A, AVPR1B, AVPR2, AXL, B3GNT3, BACE1, BCAM, BCAP31, BDKRB1, BDKRB2, BFAR, BMPR1B,
BMPR2, BPI, BSG, BSND, BST2, BTLA, BTN1A1, BTN2A1, C1QTNF1, C3AR1, C5AR1, C9, CACNB2, CACNG4, CALCR, CALCRL, CALHM1, CALHM2, CALHM3, CALHM4, CALHM5, CALHM6, CALY, CAPRIN1, CASR,
CAV1, CAV2, CCKAR, CCKBR, CCR1, CCR10, CCR2, CCR3, CCR4, CCR5, CCR6, CCR8, CCR9, CCRL2, CD151, CD163, CD164, CD19, CD1A, CD1C, CD1D, CD1E, CD2, CD200, CD22,
CD226, CD27, CD28, CD300C, CD33, CD34, CD36, CD3E, CD3G, CD40, CD40LG, CD44, CD46, CD47, CD48, CD5, CD52, CD55, CD58, CD6, CD63, CD69, CD70, CD72, CD79B,
CD81, CD82, CD83, CD84, CD8A, CD8B, CD9, CD96, CD99, CDH4, CEACAM1, CEACAM4, CEACAM5, CEACAM6, CEACAM8, CELSR1, CHRM1, CHRM2, CHRM3, CHRM4, CHRM5, CHRNA9, CHRNB1, CHRNB4, CHRNE,
CHRNG, CLCA1, CLCA2, CLCA4, CLCN1, CLCN5, CLCNKA, CLCNKB, CLDN1, CLDN3, CLDN4, CLEC1A, CLEC1B, CLEC2B, CLEC2D, CLEC4A, CLEC4M, CLEC5A, CLPTM1, CMKLR1, CMKLR2, CNGA1, CNGA2, CNGA3, CNGA4,
CNGB1, CNGB3, CNPY2, CNR1, CNR2, CNTN2, CNTNAP1, COL17A1, COL25A1, CR1, CRHR1, CRHR2, CSF1R, CSF2RA, CSF2RB, CSF3R, CSPG4, CSPG5, CTLA4, CX3CR1, CXADR, CXCR2, CXCR3, CXCR5, CXCR6,
CYBB, CYSLTR1, DCBLD2, DCLK1, DCSTAMP, DDR1, DDR2, DEGS1, DLL1, DRD1, DRD2, DRD3, DRD4, DRD5, DSCAM, EBP, ECEL1, EDA, EDA2R, EDNRA, EDNRB, EFNA1, EFNA3, EFNA4, EFNB1,
EFNB2, EFNB3, ELAPOR1, EMB, ENPEP, ENPP1, ENPP2, ENPP3, ENTPD1, EPGN, EPHA1, EPHA10, EPHA2, EPHA3, EPHA4, EPHA5, EPHA6, EPHA7, EPHA8, EPHB1, EPHB2, EPHB3, EPHB4, EPHB6, EPOR,
ERBB3, EREG, ESYT2, ESYT3, EVI2B, F2R, F2RL1, F2RL2, F2RL3, FADS2, FASLG, FAT1, FCAR, FCER1A, FCER1G, FCER2, FFAR1, FFAR2, FFAR3, FFAR4, FGFR1, FGFR2, FGFR3, FGFR4, FLRT1,
FLRT2, FLRT3, FLT1, FLT3, FLT4, FLVCR1, FOLH1, FOLR1, FRS2, FSHR, FUT1, FXYD1, FXYD3, FXYD4, FXYD5, FXYD7, FZD10, FZD4, FZD6, GABBR1, GABBR2, GABRA1, GABRA3, GABRA4, GABRA5,
GABRA6, GABRB1, GABRB2, GABRB3, GABRD, GABRE, GABRG2, GABRQ, GABRR1, GABRR2, GAL3ST1, GCGR, GHR, GJA1, GJA4, GJA5, GJA8, GJD3, GLRA1, GLRA2, GLRA3, GLRA4, GLRB, GNRHR, GOLM1,
GP1BA, GP1BB, GP5, GP6, GP9, GPA33, GPC1, GPC3, GPC4, GPC5, GPC6, GPER1, GPNMB, GPR12, GPR137B, GPR149, GPR15, GPR161, GPR17, GPR171, GPR176, GPR183, GPR19, GPR20, GPR21,
GPR22, GPR25, GPR3, GPR31, GPR32, GPR34, GPR35, GPR37, GPR39, GPR4, GPR50, GPR52, GPR55, GPR6, GPR65, GPR68, GPR75, GPR87, GPRC5A, GPRC5C, GRIA2, GRID2, GRIK1, GRIK2, GRIK3,
GRIK4, GRIN1, GRIN2A, GRIN2B, GRIN2C, GRM1, GRM2, GRM3, GRM4, GRM5, GRM6, GRM7, GRM8, GRPR, GUCY2D, GUCY2F, GYPA, GYPB, GYPC, GYPE, HAS1, HAS2, HAS3, HBEGF, HCAR3,
HCN1, HCN2, HCN3, HCN4, HCRTR1, HCRTR2, HFE, HHIP, HLA-DPA1, HLA-DQA2, HLA-DRA, HLA-DRB3, HNRNPM, HPN, HPS1, HRH1, HRH2, HRH3, HRH4, HS3ST3B1, HS6ST1, HTR1A, HTR1B, HTR1D, HTR1E,
HTR1F, HTR2A, HTR2B, HTR2C, HTR3A, HTR3B, HTR4, HTR5A, HTR6, HTR7, HVCN1, ICAM1, ICAM2, ICAM3, ICAM4, ICAM5, ICOS, IFITM5, IFNAR1, IFNAR2, IFNGR1, IFNGR2, IGDCC3, IGF1R, IGF2R,
IGSF6, IL11RA, IL12RB2, IL15, IL17RA, IL17RB, IL17RC, IL17RD, IL17RE, IL1R1, IL1RAP, IL27RA, IL2RB, IL2RG, IL36R, IL4R, IL9R, INSR, INSRR, IRAG2, ITGA2B, ITGAV, ITGB3, ITPR3, JAG1,
JAG2, JAM2, JTB, KCNA1, KCNA2, KCNA4, KCNA5, KCNA6, KCNC2, KCND2, KCNH1, KCNH3, KCNH5, KCNH6, KCNH7, KCNH8, KCNJ10, KCNJ11, KCNJ12, KCNJ13, KCNJ15, KCNJ16, KCNJ2, KCNJ9, KCNK1,
KCNK10, KCNK12, KCNK13, KCNK15, KCNK16, KCNK17, KCNK18, KCNK2, KCNK3, KCNK4, KCNK5, KCNK7, KCNK9, KCNMB2, KCNMB3, KCNMB4, KCNV1, KDR, KIR2DL1, KIR2DL3, KIR2DL4, KIR2DS3, KIR2DS4, KIR3DL1, KIR3DL2,
KIR3DS1, KL, KLRC1, KLRC2, KLRF1, KLRF2, KTN1, LAMP1, LANCL1, LAPTM5, LCT, LDLR, LGR4, LGR5, LGR6, LHCGR, LIFR, LMAN2, LNPEP, LOC102725035, LPAR1, LPAR2, LPAR3, LPAR4, LRP1,
LRP12, LRRC32, LRRN4, LTB4R, LTB4R2, LTK, LY6E, LYVE1, M6PR, MAEA, MAGT1, MAL, MARCO, MAS1, MC1R, MC2R, MC3R, MC5R, MCHR1, MCOLN1, MELTF, MEP1A, MEP1B, MERTK, MET,
MFSD2A, MICA, MILR1, MIP, MLANA, MLNR, MMD, MME, MMP14, MMP15, MMP16, MMP17, MMP24, MPL, MPP1, MPP2, MPP3, MPZ, MPZL1, MRC1, MS4A1, MS4A2, MSR1, MST1R, MTNR1A,
MTNR1B, MUC1, MUC4, MUSK, NCKAP1L, NCMAP, NCR1, NCR2, NCR3, NCSTN, NEO1, NEU3, NGFR, NINJ2, NIPSNAP2, NKG7, NLGN1, NLGN2, NLGN3, NLGN4X, NLGN4Y, NMBR, NMUR1, NOTCH2, NOTCH4,
NPBWR1, NPBWR2, NPC1, NPFFR1, NPFFR2, NPHS1, NPHS2, NPR1, NPR3, NPSR1, NPY1R, NPY2R, NPY5R, NRCAM, NRG1, NRG3, NRXN1, NRXN3, NTRK1, NTRK2, NTRK3, NTSR1, NTSR2, NUMB, OLR1,
OPN1SW, OPN3, OPRD1, OPRK1, OPRL1, OPRM1, OR10J1, OR10Q1, OR10V1, OR10W1, OR11L1, OR13A1, OR14A16, OR14C36, OR14I1, OR14J1, OR1D2, OR1E2, OR3A2, OR52A1, OR5A1, OR5A2, OR5AC2, OR5AK2, OR5AN1,
OR5AP2, OR5AR1, OR5AS1, OR5AU1, OR5B12, OR5B17, OR5B2, OR5B21, OR5B3, OR5C1, OR5D13, OR5D14, OR5D16, OR5D18, OR5H1, OR5H14, OR5H15, OR5H2, OR5H6, OR5I1, OR5J2, OR5K1, OR5K2, OR5K3, OR5K4,
OR5L1, OR5L2, OR5M1, OR5M10, OR5M11, OR5M3, OR5M8, OR5M9, OR5P2, OR5P3, OR5W2, OR6B2, OR6B3, OR6P1, OR6Q1, OR8A1, OR8B12, OR8B2, OR8B3, OR8B4, OR8B8, OR8D1, OR8D2, OR8D4, OR8H1,
OR8H2, OR8H3, OR8I2, OR8J1, OR8J3, OR8K1, OR8K3, OR8K5, OR8U1, OR8U3, OR9G4, OR9I1, OR9K2, OR9Q1, OR9Q2, ORAI1, OXTR, P2RX1, P2RX2, P2RX3, P2RX4, P2RX5, P2RX6, P2RX7, P2RY1,
P2RY11, P2RY12, P2RY13, P2RY14, P2RY2, P2RY4, P2RY6, PALM, PCDH1, PCDH11X, PCDH12, PCDH7, PCDH8, PCDHA1, PCDHA10, PCDHA11, PCDHA2, PCDHA3, PCDHA4, PCDHA5, PCDHA6, PCDHA7, PCDHA8, PCDHAC1, PCDHAC2,
PCDHB11, PCDHB12, PCDHB15, PCDHB2, PCDHB3, PCDHB4, PCDHB6, PDGFRA, PDPN, PERP, PGAP6, PHB1, PHEX, PI4K2A, PIGR, PILRB, PKD1, PKD2, PLAUR, PLGRKT, PLPP1, PLPPR4, PLSCR1, PLXNA2, PLXNB1,
PLXNB2, PLXND1, PODXL, PODXL2, PRKD1, PRLHR, PROCR, PROM1, PROM2, PRRG1, PRRG2, PSEN1, PSEN2, PSENEN, PTAFR, PTGDR2, PTGER1, PTGER2, PTGER3, PTGFR, PTGIR, PTH1R, PTH2R, PTK7, PTPRA,
PTPRB, PTPRC, PTPRD, PTPRF, PTPRG, PTPRJ, PTPRK, PTPRM, PTPRN2, PTPRO, PTPRS, PTPRU, PTPRZ1, QRFPR, RAMP1, RAMP2, RAMP3, RAPGEF2, RASGRP3, RCE1, RDH8, REEP2, RET, RGR, RHAG,
RHBDL1, RHBG, RHCE, RHCG, RHD, RHO, RNF43, ROBO1, ROM1, ROR1, ROR2, RRH, RXFP3, RXYLT1, RYK, RYR1, S1PR3, S1PR4, SCARA5, SCARB1, SCN2A, SCN4A, SCNN1A, SCNN1B, SCNN1G,
SCTR, SDC1, SDC4, SELL, SELP, SELPLG, SEMA4D, SEMA4F, SGCB, SGCE, SGMS2, SIGLEC6, SIGLEC7, SIGLEC9, SIGMAR1, SIRPB1, SIT1, SLC10A1, SLC10A2, SLC10A3, SLC10A4, SLC10A5, SLC10A6, SLC11A1, SLC11A2,
SLC12A2, SLC12A3, SLC12A4, SLC12A5, SLC12A6, SLC12A7, SLC13A2, SLC13A4, SLC14A1, SLC15A1, SLC15A2, SLC16A1, SLC16A12, SLC16A2, SLC16A3, SLC16A4, SLC16A5, SLC16A6, SLC16A7, SLC16A8, SLC17A1, SLC17A2, SLC17A3, SLC17A4, SLC17A5,
SLC18A2, SLC18A3, SLC19A1, SLC1A1, SLC1A4, SLC1A5, SLC1A6, SLC20A1, SLC20A2, SLC22A1, SLC22A11, SLC22A13, SLC22A14, SLC22A17, SLC22A2, SLC22A3, SLC22A4, SLC22A6, SLC22A7, SLC23A1, SLC23A2, SLC24A1, SLC24A4, SLC25A11, SLC25A13,
SLC25A14, SLC25A3, SLC25A4, SLC25A5, SLC26A1, SLC26A2, SLC26A3, SLC26A6, SLC28A1, SLC28A2, SLC28A3, SLC29A1, SLC29A2, SLC2A1, SLC2A2, SLC2A4, SLC2A8, SLC2A9, SLC30A3, SLC30A5, SLC31A1, SLC31A2, SLC33A1, SLC33A2, SLC34A1,
SLC34A2, SLC35A1, SLC35G2, SLC38A1, SLC38A2, SLC38A3, SLC38A4, SLC38A5, SLC38A6, SLC39A14, SLC39A2, SLC39A6, SLC3A1, SLC40A1, SLC43A1, SLC4A1, SLC4A10, SLC4A11, SLC4A2, SLC4A3, SLC4A4, SLC4A5, SLC4A7, SLC4A8, SLC4A9,
SLC52A1, SLC52A2, SLC52A3, SLC5A1, SLC5A6, SLC6A1, SLC6A11, SLC6A12, SLC6A13, SLC6A15, SLC6A17, SLC6A18, SLC6A19, SLC6A2, SLC6A20, SLC6A3, SLC6A4, SLC6A6, SLC6A7, SLC6A8, SLC6A9, SLC7A1, SLC7A10, SLC7A2, SLC7A6,
SLC7A7, SLC7A8, SLC7A9, SLC8A1, SLC9A1, SLCO1B1, SLCO1B3, SLCO2A1, SLITRK6, SLMAP, SMPD2, SORL1, SSPN, SSTR1, SSTR2, SSTR3, SSTR4, SSTR5, ST14, ST3GAL5, STAB1, STAB2, STBD1, STEAP1, STEAP1B,
STEAP2, STEAP3, STEAP4, STIM1, STOM, STX8, SYNDIG1, SYPL1, SYT11, SYT13, TAAR1, TAAR2, TAAR5, TAAR6, TAAR8, TACR1, TACR2, TACR3, TACSTD2, TBXA2R, TCIRG1, TEK, TENM1, TENM4, TFR2,
TFRC, TGFA, TGFBR3, THBD, THY1, TIE1, TLR1, TLR2, TLR3, TLR4, TLR6, TM2D1, TM4SF1, TM4SF5, TM7SF2, TM9SF2, TMBIM6, TMEM11, TMPRSS11A, TMPRSS11B, TMPRSS11D, TMPRSS11E, TMPRSS11F, TMPRSS2, TMPRSS9,
TNF, TNFRSF10C, TNFRSF13B, TNFRSF14, TNFRSF18, TNFRSF1A, TNFRSF21, TNFRSF25, TNFRSF4, TNFRSF9, TNFSF10, TNFSF11, TNFSF15, TNFSF4, TNFSF8, TPBG, TPO, TPSG1, TRABD2A, TRABD2B, TRAT1, TRHDE, TRHR, TRIM27, TRO,
TRPA1, TRPC1, TRPC3, TRPC4, TRPC5, TRPC6, TRPC7, TRPM1, TRPM2, TRPV1, TRPV2, TRPV5, TRPV6, TSHR, TSPAN12, TSPAN13, TSPAN31, TSPAN7, TUSC3, TYRO3, TYROBP, UGT1A1, UPK2, VAMP1, VAMP2,
VAMP5, VIPR1, VIPR2, VSIG2, XCR1, XG, XPR1, YKT6, ZDHHC2, ZNRF3, ZYX
